Organism: Mus musculus
Source: MSigDB 2026.2.Mm, Mammalian Phenotype Ontology

Members (16):
- Atp7a (ATPase, copper transporting, alpha polypeptide)
- Dmd (dystrophin, muscular dystrophy)
- Fkrp (fukutin related protein)
- Gas7 (growth arrest specific 7)
- Mstn (myostatin)
- Myf5 (myogenic factor 5)
- Myoz1 (myozenin 1)
- Obscn (obscurin, cytoskeletal calmodulin and titin-interacting RhoGEF)
- Pabpn1 (poly(A) binding protein, nuclear 1)
- Pacsin3 (protein kinase C and casein kinase substrate in neurons 3)
- Pla2g4a (phospholipase A2, group IVA (cytosolic, calcium-dependent))
- Ppp3ca (protein phosphatase 3, catalytic subunit, alpha isoform)
- Stac3 (SH3 and cysteine rich domain 3)
- Synm (synemin, intermediate filament protein)
- Tmem182 (transmembrane protein 182)
- Tnnt1 (troponin T1, skeletal, slow)

Gene set: MP_INCREASED_SKELETAL_MUSCLE_FIBER_DIAMETER
increased width of the cross-sectional distance that extends from one lateral edge of a skeletal muscle fiber, through its center and to the opposite lateral edge
Exact source: MP:0009401
